GO term: nuclear division
Species: Sus scrofa
Database: Gene Ontology annotations
Description: The division of a cell nucleus into two nuclei, with DNA and other nuclear contents distributed between the daughter nuclei.
Identifier: GO:0000280
Parent terms: is a organelle fission
Child terms with annotated genes: meiotic nuclear division (121); mitotic nuclear division (118)
Aspect: biological process
Evidence codes: IEA electronic annotation

Genes annotated directly: involved in, IEA (5):
- ESPL1 (extra spindle pole bodies like 1, separase)
- SKA1 (spindle and kinetochore associated complex subunit 1)
- WAPL (WAPL cohesin release factor)
- PLK1 (polo like kinase 1)
- TTK (TTK protein kinase)

Further genes annotated to more specific terms (225):
CAPZA1, TESMIN, A0A4X1U928, SUN1, MEIOC, MEIOB, A0A8W4FM65, MEI4, ABRAXAS2, NCAPD2, EPS8, DDX4, FOXJ2, CHMP2B, MAD1L1, PRICKLE1, UBR2, SPDL1, C1orf146, REEP3, SYCE1, INO80, GOLGA2, IHO1, KIF18B,
EML4, ZNF541, ING2, BRME1, REEP4, TPX2, RAN, HFM1, CHMP1A, NCAPH, MAP9, ABRAXAS1, SGO1, KIF14, SYCE3, RHOA, BRDT, C1H14orf39, INCENP, USP16, CEP192, RRS1, KIF11, SMC2, KNSTRN,
TERB2, SPAST, TOP2B, SKA2, MIS12, MZT1, UHRF1, SMC3, DNMT3L, NCAPH2, TDRD9, MISP, CCDC66, CENPI, CENPX, F1RX69, A0A287BKF7, FIGNL1, KLHDC8B, RAD54B, A0A287B5T7, VPS4A, WRAP73, TEX11, MEIKIN,
DCTN5, SLC25A31, CUL3, SPATA22, NIPBL, RANGRF, KPNB1, NCAPD3, ZW10, RACGAP1, DCTN2, MUS81, BCCIP, NSL1, RMI1, FBXO47, DCAF13, UCHL3, SPIRE2, CNTD1, ZNF207, DCTN6, ANKLE2, CHMP5, SPIRE1,
CHMP6, UBE2C, MAP10, KIF18A, CENPE, SMC4, MAEL, MAJIN, PSRC1, KIF22, TEX14, TERB1, MEI1, MSH4, DCTN3, FANCM, NUP62, A0A8W4FLE8, CDCA8, HSF5, BRCA2, ERCC4, KATNB1, KASH5, CENPA,
FIRRM, CCDC86, KLHL22, NCAPG2, STAG1, HSF2BP, AKAP8L, CHEK2, RAB11A, KIF3B, KIF23, CENPC, PSMC3IP, BANF1, EME2, MSH5, ACTR10, CTDP1, F2Z5K9, TEX12, NDC80, WEE2, ATM, FOXJ3, PTTG1,
SLX4, BIRC5, ACTB, MARF1, RAD51C, TDRKH, ACTR1A, DMC1, SPAG5, KCTD19, SPO11, SGO2, AKAP8, SYCE2, RPL10L, SMC1A, TRIP13, SKA3, TOP2A, DCTN4, NUDC, SHOC1, ARHGEF10, ZWINT, M1AP,
MASTL, BRIP1, CAPZB, CENPS, ANKRD53, ZSWIM7, AURKA, PRODH2, EME1, HORMAD1, TOP6BL, CDC23, NCAPG, CHMP4A, BAG6, H3-3A, SHCBP1L, CCDC61, KIF4A, A0A8W4FKF4, ANKLE1, NUSAP1, RFFL, PHF13, RAD54L,
DCTN1, CHMP2A, SYCE1L, BECN1, UBE2S, CCNB1IP1, KIFC1, SPICE1, ORC4, VPS4B, CDT1, HORMAD2, FANCD2, NUF2, MND1, A0A5G2R093, ASZ1, ZCWPW1, KIF2C, AURKB, SWSAP1, TUBG2, SYCP1, PRC1, CLASP1
